# MAPK7 (mitogen-activated protein kinase 7)

Organism: Homo sapiens
Source: KEA3, prePPI library
Content: binding partners predicted by PrePPI

Interacting proteins (418):
ABL1, ABL2, ACTB, ACTN4, ACVR1, ACVR1B, ACVRL1, AKT1, AKT2, ALK, ANK1, ANKAR, ANKDD1A, ANKFY1, ANKK1, ANKLE1, ANKMY1, ANKMY2, ANKRD24, ANKRD33, ANKRD34B, ANKRD37, ANKRD42, ANKRD52, ANKRD62,
ANKRD65, ANKS3, ANKS4B, ANKS6, APP, ARHGEF18, ASB16, ASB6, ASZ1, ATM, ATP5F1A, AURKA, AURKC, BAG3, BCOR, BMPR2, BMX, BRAF, BRCA1, CABLES2, CAD, CAMK1, CAMK1D, CAMK1G, CAMK2B,
CAMKK2, CASKIN2, CCL11, CCL2, CCNA1, CCNA2, CCNB1, CCNC, CCND1, CCND3, CCNE1, CCNF, CCNG1, CCNG2, CCNP, CDC37, CDK10, CDK12, CDK16, CDK2, CDK3, CDK4, CDK5, CDK5R1, CDK5R2,
CDKL2, CDKL5, CHEK2, CHUK, CLK1, CLK3, CLK4, CNPPD1, CRKL, CSK, CSNK1D, CSNK1E, CSNK1G2, CSNK2A1, CSNK2A2, CTNNB1, CTR9, CUL1, CUL3, DAPK1, DAPK3, DICER1, DOT1L, DSC1, DSG1,
DUSP10, DUSP4, DYRK1A, DYRK1B, DYRK2, DYRK3, DYRK4, EGFR, EGLN3, EIF2AK1, EIF2AK2, EIF2AK3, EIF2AK4, ELK4, EP300, EPHA2, EPHB2, EPHB4, ERBB2, ERN1, ESPN, ESPNL, ESR1, ETS1, EZR,
FADD, FER, FGF21, FGFR1, FGFR3, FKBP1A, FLT3, FN1, FOS, FSCN1, FYN, GAK, GANAB, GAPDH, GJA1, GNB1, GOLGB1, GPANK1, GPS2, GPSM3, GRB2, GRK1, GRK2, GRK5, GSK3A,
GSK3B, HCK, HDAC1, HDAC5, HDAC7, HGS, HHEX, HIPK2, HIPK3, HOXA3, HOXA5, HOXC11, HSP90AA1, HSP90AB1, HSP90B1, HSPA4, HSPA5, IGF1R, IKBKE, IL17F, ILK, INSR, INSRR, IRAK1, IRAK3,
ITGA4, JAK2, JUN, JUP, KIT, KLK3, LDHC, LEF1, LHX5, LIMK1, LIMK2, LMTK1, LMTK2, LMTK3, LRRK2, MACIR, MADD, MAP2K1, MAP2K2, MAP2K3, MAP2K4, MAP2K5, MAP2K6, MAP2K7, MAP3K1,
MAP3K10, MAP3K11, MAP3K12, MAP3K13, MAP3K14, MAP3K2, MAP3K20, MAP3K21, MAP3K3, MAP3K4, MAP3K5, MAP3K6, MAP3K7, MAP3K9, MAP4K1, MAP4K2, MAP4K4, MAP4K5, MAPK1, MAPK10, MAPK11, MAPK12, MAPK13, MAPK14, MAPK15,
MAPK3, MAPK7, MAPK8, MAPK8IP1, MAPK8IP3, MAPK9, MAPKAPK2, MAPKAPK5, MARK2, MARK3, MARK4, MAST1, MAST3, MASTL, MEF2A, MEF2C, MEF2D, MEX3B, MIB1, MIB2, MINK1, MIXL1, MKNK2, MMS19, MOB1B,
MTOR, MYC, MYH10, MYH9, MYLK2, MYO3A, NBN, NEK1, NEK10, NEK11, NEK2, NEK3, NEK4, NEK5, NEK6, NEK8, NEK9, NFE2L2, NFKB1, NFKB2, NFKBIA, NFKBIB, NFKBID, NLK, NLRP12,
NOTCH1, NOTCH2, NOTCH3, NOTCH4, NPR1, NR1I2, NTRK1, NTRK3, NUAK1, OXSR1, PAK1, PAK2, PAK4, PDGFRA, PDGFRB, PDPK1, PFDN1, PFDN2, PFDN4, PFDN5, PFDN6, PFN1, PHKG2, PIM1, PKM,
PKMYT1, PKN1, PKN3, PLK1, PLK3, PML, PNPLA6, POTEM, PPP1R12C, PPP1R16A, PPP1R27, PPP3CA, PRKAA1, PRKACA, PRKAR1B, PRKAR2A, PRKAR2B, PRKCA, PRKCB, PRKCD, PRKCE, PRKCG, PRKCQ, PRKCZ, PRKD1,
PRKD2, PRKG2, PSKH2, PSMD10, PTK2, PTK2B, PTK6, PTPN23, PTPRG, PTPRR, RAD50, RAF1, RASA1, RET, RHOA, RIPK1, RIPK2, RIPK3, RNASEL, RPS6KA1, RPS6KA2, RPS6KA4, RPS6KA6, RPS6KB2, RXRA,
SCYL1, SGK1, SGK2, SH2D2A, SH2D3A, SH2D3C, SHANK3, SHB, SHC1, SMAD3, SOCS3, SORBS3, SQSTM1, SRC, STAT1, STAT3, STK11, STK24, STK25, STK32C, STK4, SYK, TAF1, TAOK2, TAOK3,
TGFBR1, TIE1, TLK2, TNFRSF1A, TNIK, TNK1, TNK2, TONSL, TP53, TRAF2, TRAF6, TRIB3, TRIM28, TSSK1B, TSSK6, TUBB, TYK2, UBE2C, UHMK1, ULK1, ULK2, ULK3, VASH2, VASP, VAV2,
VBP1, VCP, VEGFB, VRK1, VRK2, VRK3, WNK2, XPO1, YES1, YWHAB, YWHAE, YWHAG, YWHAH, YWHAQ, YWHAZ, ZAP70, ZBED10P, ZEB2
